GO0030279 negative regulation of ossification
Homo sapiens, miEAA, miRWalk GO mature

microRNAs (70):
hsa-let-7a-5p, hsa-let-7b-5p, hsa-let-7c-5p, hsa-miR-1-3p, hsa-miR-101-3p, hsa-miR-103a-3p, hsa-miR-10b-5p, hsa-miR-124-3p, hsa-miR-125b-5p, hsa-miR-129-5p, hsa-miR-136-5p, hsa-miR-143-3p, hsa-miR-144-3p, hsa-miR-145-5p, hsa-miR-148a-3p, hsa-miR-148b-3p, hsa-miR-153-3p, hsa-miR-155-5p, hsa-miR-15a-5p, hsa-miR-15b-5p, hsa-miR-16-5p, hsa-miR-17-5p, hsa-miR-181a-5p, hsa-miR-181b-5p, hsa-miR-181c-5p,
hsa-miR-181d-5p, hsa-miR-182-5p, hsa-miR-18a-5p, hsa-miR-192-5p, hsa-miR-195-5p, hsa-miR-196b-5p, hsa-miR-197-3p, hsa-miR-199a-5p, hsa-miR-200b-3p, hsa-miR-200c-3p, hsa-miR-204-5p, hsa-miR-20a-5p, hsa-miR-21-5p, hsa-miR-215-5p, hsa-miR-218-5p, hsa-miR-223-3p, hsa-miR-23b-3p, hsa-miR-24-2-5p, hsa-miR-24-3p, hsa-miR-26b-5p, hsa-miR-27b-3p, hsa-miR-296-5p, hsa-miR-29a-3p, hsa-miR-29b-3p, hsa-miR-29c-3p,
hsa-miR-30a-5p, hsa-miR-326, hsa-miR-335-5p, hsa-miR-34a-5p, hsa-miR-34b-3p, hsa-miR-34b-5p, hsa-miR-34c-5p, hsa-miR-365a-3p, hsa-miR-375-3p, hsa-miR-424-5p, hsa-miR-429, hsa-miR-449a, hsa-miR-451a, hsa-miR-630, hsa-miR-633, hsa-miR-7-5p, hsa-miR-744-5p, hsa-miR-9-5p, hsa-miR-92a-3p, hsa-miR-96-5p
